# isolated microphthalmia 2

Organism: Rattus norvegicus
Source: Rat Genome Database disease ontology annotations
Evidence codes: ISO sequence orthology

An isolated microphthalmia characterized by autosomal recessive inheritance of bilateral profound microphthalmia without associated anomalies and with normal intelligence that has material basis in homozygous mutation in the CHX10 gene on chromosome 14q24.

Genes annotated directly (2):
- Vrk1 (VRK serine/threonine kinase 1): ISO from ClinVar PMID:25741868
- Vsx2 (visual system homeobox 2): ISO from CTD; ISO from OMIM; ISO from ClinVar PMID:15257456

Identifier: DOID:0060839
Synonyms: isolated clinical anophthalmia; MCOP2
Parent terms: is a autosomal recessive disease; is a isolated microphthalmia
